microRNA set: Ccdc138
Species: Mus musculus
Database: miEAA, miRTarBase mature

microRNAs (16):
mmu-miR-186-5p, mmu-miR-1b-5p, mmu-miR-297b-3p, mmu-miR-377-3p, mmu-miR-466a-3p, mmu-miR-466b-3p, mmu-miR-466c-3p, mmu-miR-466d-3p, mmu-miR-466e-3p, mmu-miR-466m-3p, mmu-miR-466n-3p, mmu-miR-466o-3p, mmu-miR-466p-3p, mmu-miR-467g, mmu-miR-669f-3p, mmu-miR-669m-3p
